Organism: Rattus norvegicus
Source: Gene Ontology annotations
Aspect: cellular component
Evidence codes: IDA direct assay; IMP mutant phenotype; ISO sequence orthology

Genes annotated directly (4):
- Plat (plasminogen activator, tissue type): is active in, IDA (part of glutamatergic synapse; part of hippocampal formation) PMID:16555239; IMP (part of glutamatergic synapse; part of hippocampal formation) PMID:16555239
- Slc1a1 (solute carrier family 1 member 1): located in, IDA (part of CA1 field of hippocampus) PMID:10701825
- Gria1 (glutamate ionotropic receptor AMPA type subunit 1): is active in, ISO
- Gria2 (glutamate ionotropic receptor AMPA type subunit 2): is active in, ISO

GO term: perisynaptic space
The extracellular region immediately adjacent to to a synapse.
Identifier: GO:0099544
Synonyms: extrasynaptic space
Parent terms: is a cellular anatomical structure; part of extracellular region
